Transcription factor: NR4A2 (nuclear receptor subfamily 4 group A member 2)
Species: Homo sapiens
Database: TFLink, small- and large-scale evidence

Targets (10):
APOM, CRH, CXCL8, EIF3B, KMT2A, MMP1, PCGF3, SLC6A3, SNX8, SPP1
